# Charcot-Marie-Tooth disease

Organism: Homo sapiens
Source: Enrichr library Rare Diseases GeneRIF Gene Lists
Set type: genes associated with a disease
Resource: https://www.ncbi.nlm.nih.gov/gene/about-generif

Genes (158):
AAAS, AARS1, ABCB1, ABL2, AGER, AIFM1, AKT1, APOA1, APOA2, ARHGEF10, ATN1, ATXN1, ATXN8OS, BAG3, BSCL2, CADM4, CANX, CCT5, CDIP1, CDK5, CHCHD10, CHCHD2, CMTX3, CNTF, COX6A1,
CREB1, CSNK2A1, DCAF8, DCTN1, DCTN2, DDX20, DGAT2, DHTKD1, DNAH10, DNAJB2, DNM2, DYNC1H1, EGFR, EGR2, ELP1, EMP2, ERBB2, ERBB3, FBLN5, FGD4, FIG4, FMR1, GABRA1, GAN, GARS1,
GBA2, GDAP1, GJA1, GJB1, GJB2, GJC3, GNB4, HADHB, HARS1, HINT1, HK1, HOXD10, HSBP1, HSPA1A, HSPB1, HSPB3, HSPB8, HTT, HYCC1, IGHMBP2, INF2, JPH1, JUN, KARS1, KIF1B,
KIF20A, KIF5A, KRT1, LITAF, LMNA, LRIG3, LRSAM1, MAD2L1BP, MAG, MARS1, MCM3AP, MED25, MFN2, MME, MORC2, MPV17, MPZ, MPZL1, MT-ATP6, MTM1, MTMR1, MTMR2, MTMR3, MTMR6, MTRFR,
MYO1A, NAB1, NAB2, NCAM1, NDRG1, NEFH, NEFL, NEFM, NGF, NIPBL, NTRK1, OPA1, PCBP1, PDK3, PIKFYVE, PLEKHG5, PMP2, PMP22, PNPLA6, POLG, PRB4, PRPH, PRPS1, PRX, PTEN,
RAB7A, RAI1, RER1, SBF1, SBF2, SGPL1, SH3TC2, SLC25A46, SMAD3, SMC1A, SOD1, SOX10, SPG11, SPTLC1, STIM1, SURF1, SYVN1, TBC1D5, TFG, TNFSF15, TNNT1, TRIM2, TRPV4, TTR, VAC14,
VCP, VPS26A, VPS29, VPS35, WNK1, YARS1, YY1, ZFYVE26
